Non-Hodgkin lymphoma
Homo sapiens, Human Phenotype Ontology gene annotations

A type of lymphoma characterized microscopically by the absence of multinucleated Reed-Sternberg cells.

Identifier: HP:0012539
Parent terms: is a Lymphoma
Child terms with annotated genes: T-cell lymphoma (12); B-cell lymphoma (24); Burkitt lymphoma (8)

Genes with this phenotype in their diseases (12):
- ATM (ATM serine/threonine kinase): ataxia telangiectasia (OMIM:208900)
- CASP10 (caspase 10): Autoimmune lymphoproliferative syndrome (ORPHA:3261, occasional)
- CDKN2A (cyclin dependent kinase inhibitor 2A): Li-Fraumeni syndrome (ORPHA:524, very rare)
- CHEK2 (checkpoint kinase 2): Li-Fraumeni syndrome (ORPHA:524, very rare)
- FAS (Fas cell surface death receptor): Autoimmune lymphoproliferative syndrome (ORPHA:3261, occasional)
- FASLG (Fas ligand): Autoimmune lymphoproliferative syndrome (ORPHA:3261, occasional)
- MDM2 (MDM2 proto-oncogene): Li-Fraumeni syndrome (ORPHA:524, very rare)
- MLH1 (mutL homolog 1): mismatch repair cancer syndrome 1 (OMIM:276300, 1/3)
- NTHL1 (nth like DNA glycosylase 1): NTHL1-related polyposis (ORPHA:454840, occasional)
- PMS2 (PMS1 homolog 2, mismatch repair system component): mismatch repair cancer syndrome 4 (OMIM:619101)
- SMARCAL1 (SNF2 related chromatin remodeling annealing helicase 1): Schimke immuno-osseous dysplasia (ORPHA:1830, very rare)
- TP53 (tumor protein p53): Li-Fraumeni syndrome (ORPHA:524, very rare)

Genes in whose patients this phenotype was looked for and not seen (1):
- PTCRA (pre T cell antigen receptor alpha): immunodeficiency 126, susceptibility to (OMIM:620931, 0/1)

Further genes annotated to more specific terms (31):
STAT6, IKZF3, ITPR3, SYK, POLE, IGH, ADA, MALT1, RHOH, SH2D1A, FCHO1, NFATC2, TNFRSF1B, XIAP, NBN, BIRC3, CTLA4, ITK, TTC7A, FOXP1, CCND1, PIK3R1, DIAPH1, MAGT1, PTPRC,
MYC, BCL10, HAVCR2, CD28, RASGRP1, MSH6
